# negative regulation of endocytosis

Organism: Homo sapiens
Source: Gene Ontology annotations
Aspect: biological process
Evidence codes: IBA biological aspect of ancestor; IDA direct assay; IEA electronic annotation; IMP mutant phenotype; ISS sequence or structural similarity; TAS traceable author statement

Any process that stops, prevents, or reduces the frequency, rate or extent of endocytosis.

Genes annotated directly (10):
- ABCA7 (ATP binding cassette subfamily A member 7): involved in, ISS
- EPHA3 (EPH receptor A3): involved in, IDA PMID:11877430
- LGALS3 (galectin 3): involved in, IDA PMID:19706535; IBA
- LILRB1 (leukocyte immunoglobulin like receptor B1): involved in, IDA PMID:18094328
- LRSAM1 (leucine rich repeat and sterile alpha motif containing 1): involved in, IMP PMID:15256501
- PACSIN3 (protein kinase C and casein kinase substrate in neurons 3): involved in, ISS
- PRKD1 (protein kinase D1): involved in, TAS PMID:21488147
- RUBCN (rubicon autophagy regulator): involved in, IMP PMID:19270696; IBA
- SCAMP5 (secretory carrier membrane protein 5): involved in, IDA PMID:19240033
- SNX33 (sorting nexin 33): involved in, IDA PMID:18353773; IDA PMID:18419754

Genes annotated directly: involved in, ISS; IEA (4):
- MCTP1 (multiple C2 and transmembrane domain containing 1)
- NOC4L (nucleolar complex associated 4 homolog)
- MTMR2 (myotubularin related protein 2)
- SYT11 (synaptotagmin 11)

Further genes annotated to more specific terms (52):
- ABCA2 (ATP binding cassette subfamily A member 2)
- ADIPOQ (adiponectin, C1Q and collagen domain containing)
- ANKRD13A (ankyrin repeat domain 13A)
- ANKRD13B (ankyrin repeat domain 13B)
- ANKRD13D (ankyrin repeat domain 13D)
- ANXA2 (annexin A2)
- APOC1 (apolipoprotein C1)
- APOC2 (apolipoprotein C2)
- APOC3 (apolipoprotein C3)
- APPL1 (adaptor protein, phosphotyrosine interacting with PH domain and leucine zipper 1)
- ARF6 (ARF GTPase 6)
- ATXN2 (ataxin 2)
- B2M (beta-2-microglobulin)
- CAV1 (caveolin 1)
- CD300A (CD300a molecule)
- CD300LF (CD300 molecule like family member f)
- CD47 (CD47 molecule)
- CSK (C-terminal Src kinase)
- DLG4 (discs large MAGUK scaffold protein 4)
- DYSF (dysferlin)
- FCGR2B (Fc gamma receptor IIb)
- HMGB1 (high mobility group box 1)
- LRPAP1 (LDL receptor related protein associated protein 1)
- MIR17 (microRNA 17)
- MIR181B1 (microRNA 181b-1)
- MIR185 (microRNA 185)
- MIR199A1 (microRNA 199a-1)
- MIR205 (microRNA 205)
- MIR27B (microRNA 27b)
- NECAB2 (N-terminal EF-hand calcium binding protein 2)
- NEU3 (neuraminidase 3)
- NR1H2 (nuclear receptor subfamily 1 group H member 2)
- NR1H3 (nuclear receptor subfamily 1 group H member 3)
- PCSK9 (proprotein convertase subtilisin/kexin type 9)
- PICALM (phosphatidylinositol binding clathrin assembly protein)
- PIP4P2 (phosphatidylinositol-4,5-bisphosphate 4-phosphatase 2)
- PLSCR1 (phospholipid scramblase 1)
- PROM2 (prominin 2)
- PRTN3 (proteinase 3)
- RAC1 (Rac family small GTPase 1)
- RACK1 (receptor for activated C kinase 1)
- RIN3 (Ras and Rab interactor 3)
- SDCBP (syndecan binding protein)
- SH3GL3 (SH3 domain containing GRB2 like 3, endophilin A3)
- SIRPA (signal regulatory protein alpha)
- SNX3 (sorting nexin 3)
- STX1B (syntaxin 1B)
- TGFB1 (transforming growth factor beta 1)
- TLR2 (toll like receptor 2)
- UBQLN2 (ubiquilin 2)
- UNC119 (unc-119 lipid binding chaperone)
- WDR54 (WD repeat domain 54)

Identifier: GO:0045806
Synonyms: down regulation of endocytosis; down-regulation of endocytosis; downregulation of endocytosis
Parent terms: is a regulation of endocytosis; is a negative regulation of transport; is a negative regulation of cellular component organization
Regulates: negatively regulates endocytosis
Child terms with annotated genes: negative regulation of receptor-mediated endocytosis (31); negative regulation of pinocytosis (5); negative regulation of phagocytosis (19); negative regulation of caveolin-mediated endocytosis (2)
